GO term: negative regulation of CD4-positive, alpha-beta T cell activation
Species: Homo sapiens
Database: Gene Ontology annotations
Description: Any process that stops, prevents or reduces the frequency, rate or extent of CD4-positive, alpha-beta T cell activation.
Identifier: GO:2000515
Parent terms: is a negative regulation of alpha-beta T cell activation; is a regulation of CD4-positive, alpha-beta T cell activation
Regulates: negatively regulates CD4-positive, alpha-beta T cell activation
Child terms with annotated genes: negative regulation of CD4-positive, alpha-beta T cell differentiation (21); negative regulation of T-helper 1 cell activation (1); negative regulation of CD4-positive, alpha-beta T cell proliferation (9)
Aspect: biological process
Evidence codes: IDA direct assay

Genes annotated directly (2):
- TARM1 (T cell-interacting, activating receptor on myeloid cells 1): involved in, IDA PMID:26311901
- TWSG1 (twisted gastrulation BMP signaling modulator 1): involved in, IDA (part of transforming growth factor beta receptor signaling pathway) PMID:17164348

Further genes annotated to more specific terms (28):
- ANXA1 (annexin A1)
- ARG2 (arginase 2)
- ASCL2 (achaete-scute family bHLH transcription factor 2)
- CBFB (core-binding factor subunit beta)
- CD274 (CD274 molecule)
- CD69 (CD69 molecule)
- FOXP3 (forkhead box P3)
- HMGB1 (high mobility group box 1)
- IL2 (interleukin 2)
- JAK3 (Janus kinase 3)
- LGALS1 (galectin 1)
- LGALS9 (galectin 9)
- LGALS9B (galectin 9B)
- LGALS9C (galectin 9C)
- LOXL3 (lysyl oxidase like 3)
- RC3H1 (ring finger and CCCH-type domains 1)
- RC3H2 (ring finger and CCCH-type domains 2)
- RUNX1 (RUNX family transcription factor 1)
- RUNX3 (RUNX family transcription factor 3)
- SMAD7 (SMAD family member 7)
- SOCS5 (suppressor of cytokine signaling 5)
- STAT5A (signal transducer and activator of transcription 5A)
- TBX21 (T-box transcription factor 21)
- TNFSF18 (TNF superfamily member 18)
- TNFSF4 (TNF superfamily member 4)
- VSIR (V-set immunoregulatory receptor)
- XCL1 (X-C motif chemokine ligand 1)
- ZC3H12A (zinc finger CCCH-type containing 12A)
